LRRC51 (Homo sapiens): relations recorded in curated interaction databases

LRRC51 interacts with ELAVL1 (BioGRID) [PMID 19322201]; HNRNPH1 (BioGRID) [PMID 26760575]; JOSD2 (IntAct/BioGRID) [PMID 28514442, 33961781].